Transcription factor: IRX1 (iroquois homeobox 1)
Species: Homo sapiens
Database: ChEA3 tissue library, lung
Content: genes co-expressed with the factor in samples of this tissue

Co-expressed genes (300):
CADM3 RP11-106M3.2 CSPG4P5 IMPA1P1 AC073464.7 OR8T1P AC055876.1 CCL27 BMS1P3 RHOXF1P1 CTC-250P20.2 OR10AB1P RP1-172H20.4 BCRP1 RP11-481L19.2 NUP210P3 ZNF512 OR5E1P RP11-481L19.3 CLDN34 CYP4A26P OR2A42 RP11-403I13.9 AC131097.4 OR2A1
DEFB109B RP11-1280N14.3 CCDC196 RP11-402G3.5 RP11-508N22.9 RP11-303G3.6 RP11-84A14.6 GPR79P SMIM10L2B OR5BK1P HCG22 PDZK1P1 ADH1A BMS1P21 RP11-741G21.1 GRIFIN REG3G RP11-23J9.7 XX-FW81066F1.2 FXYD6-FXYD2 RP11-231C14.6 RP13-210D15.4 RP13-228J13.10 CELF6 RP11-131M6.1
RIMS4 CTC-312O10.2 OR6U2P RP11-848G14.2 AC007272.3 RP3-511B24.5 MRPL35P3 LGALS9DP TRIM26BP PGBD4P3 RP11-672F9.1 OR6E1P MED28P8 OR52V1P RP11-403I13.4 RP11-113C12.4 IFITM4P OR5BT1P SPINK7 AC004381.8 RP11-727A23.8 RP11-184J23.2 NIPA2P1 LINC02881 OR52H2P
FOXS1 CTD-2285G11.1 RP11-368M16.7 SPATA20P1 PTP4A1P6 ENDOU RP11-506K19.1 RP11-266K4.1 GPAA1P1 RP11-346M5.1 ENPP7P5 RP11-690I21.3 HSD3BP5 LY6L PFN1P8 FAM74A3 RP11-586K12.13 RP11-346J10.2 FAM25BP RP4-665N4.4 RP5-937E21.8 BP-2171C21.2 RP11-752G15.4 RP11-274B21.13 AC007283.4
AC005779.2 AC009120.3 FAM238A PFN1P4 KRTAP5-2 RP11-15B24.3 ENPP7P7 RP11-1281K21.2 LMO7DN YTHDF3 FAM25A RP13-210D15.9 SIGLEC22P OR7E101P KIAA0040 RP11-477J21.2 COX7BP2 GS1-124K5.8 RP11-613H2.1 C14orf180 RP11-644F5.15 OR5BA1P ACSM5P1 FAM151A AGAP13P
ETDB AC243587.1 HMGN2P5 GOLGA8M PLGLA NCAPGP2 RP11-403P17.5 RP11-182J1.14 OOSP1 VENTXP6 RPL23AP34 KRT18P60 ACKR5 RP11-382B18.5 RP11-166N6.3 RP11-248C1.3 BMS1P7 RP11-141C7.2 AL450992.6 CYP2G1P RP11-551L14.8 RP11-343C2.7 RP11-1305N21.3 ALX3 AC093063.2
DPPA2P4 AP005242.1 CDK3 RP13-644M16.4 AC010642.2 RP11-100G15.12 PDE4DIPP4 AC073135.8 CICP6 RP5-1173I20.1 RNASE7 AQP2 CDRT15 AC213203.1 RP11-157L3.6 RP11-795F19.5 RP11-576N17.3 CYP4F25P ANKRD62P1 RP11-702H23.2 AC090774.2 TSSK2 TMED6 ENPP7P4 PCBP2P1
TDH OR56B4 RP11-123K3.4 RP11-605P22.1 MYH7 VPS11 RP11-645C24.4 CH17-385C13.2 AC018804.6 DPYS RP11-369J21.13 HMGN2P28 MBL3P PLGLB2 GPR146 RSU1P3 PPP1R2P4 RNF186 CTD-2649C14.1 TSSK1B RP11-343C2.9 RP11-986G18.3 UGT2B10 RP11-192N10.2 RP11-322N21.2
PFN1P3 RP11-23J9.6 RP11-402G3.3 AC005041.11 AC007875.2 RP11-505K9.4 KRT8P47 CLCP1 RP11-1036E20.7 IGHE MRPS6P2 TNNI3K DEFB109A CSNK2A3 GKN3P PCBP2 LAP3 CR848007.2 RP11-686G8.1 UGT2B17 PFN1P6 CSPG4P13 AC027682.1 DPPA2P3 CTD-2313N18.7
AC114737.3 TUBA3E ADAM21 RP11-697N18.3 HMGN2P15 RP11-340E6.1 ULK4P2 ZFP92 CYP4F60P DBH RP11-440I14.4 AL365273.1 RP11-342A23.1 RPL23AP51 C5orf67 PGAM2 RBBP4P2 HMGB3P20 HMGN2P38 RPS21P4 TMEM61 DEFB109D MBL1P AC018735.1 ENHO
AC007389.1 CASP8AP2 ULK4P1 AC010547.9 AC023908.1 RP11-74M13.5 F11 ZNF705A RP11-12A20.4 BPIFA4P CTC-527H23.1 MGAM2 HMGN2P35 RNASE3 HCG27 RNASE2 RP11-250H24.2 RP11-474N8.9 CLEC19A RP11-50E11.2 IRF5P1 NUTF2P3 GFOD3P PPIEL ZDHHC4P1
RNF175 BMS1P4 RP11-192I24.1 CTB-161M19.2 CICP4 PPP1R9B RP11-322E11.6 AC144568.4 UBE2Q2P11 ENPP7P1 ANKRD18CP AC005822.1 GCSHP3 OR2A4 ZP3RP CTD-2547E10.6 STRIP1 BTNL10P RP11-392E22.5 ENPP7P14 OR56A7P RP11-404P21.9 RP11-213G2.1 SLC38A3 RPSAP41
